PERITONEAL GLIOMATOSIS
Rattus norvegicus, Rat Genome Database disease ontology annotations

A rare condition often associated with immature ovarian teratoma, is characterized by the presence of mature glial tissue in the peritoneum.

Identifier: DOID:9006862
Synonyms: gliomatosis peritonei; GP; PG
Parent terms: is a astroblastoma
Evidence codes: ISO sequence orthology

Genes annotated directly (1):
- RT1-Db1 (RT1 class II, locus Db1): ISO from ClinVar PMID:25741868
